Organism: Homo sapiens
Source: miEAA, GO Annotations indirect mature

microRNAs (98):
hsa-miR-9-5p, hsa-miR-362-3p, hsa-miR-17-5p, hsa-miR-4676-3p, hsa-let-7c-5p, hsa-miR-5582-3p, hsa-miR-146a-5p, hsa-miR-3941, hsa-miR-181d-5p, hsa-miR-5003-5p, hsa-miR-335-5p, hsa-miR-451a, hsa-miR-29a-3p, hsa-miR-34a-5p, hsa-miR-452-5p, hsa-miR-603, hsa-miR-520a-5p, hsa-miR-1324, hsa-miR-181a-5p, hsa-miR-4448, hsa-miR-8485, hsa-miR-4668-3p, hsa-miR-26b-5p, hsa-miR-503-3p, hsa-miR-125b-5p,
hsa-miR-30e-5p, hsa-miR-4666a-5p, hsa-miR-7114-3p, hsa-miR-525-5p, hsa-miR-1-3p, hsa-miR-106a-5p, hsa-miR-126-3p, hsa-miR-155-5p, hsa-miR-548c-3p, hsa-miR-892c-3p, hsa-miR-122b-5p, hsa-miR-4799-5p, hsa-miR-205-5p, hsa-miR-4698, hsa-miR-1180-5p, hsa-miR-4735-5p, hsa-miR-451b, hsa-miR-19a-3p, hsa-miR-30c-5p, hsa-miR-549a-3p, hsa-miR-548f-3p, hsa-miR-200c-3p, hsa-miR-548e-3p, hsa-miR-429, hsa-miR-26a-5p,
hsa-miR-4520-5p, hsa-miR-126-5p, hsa-miR-8063, hsa-miR-187-3p, hsa-miR-548az-3p, hsa-miR-33a-5p, hsa-miR-365a-3p, hsa-miR-373-3p, hsa-miR-98-5p, hsa-miR-24-3p, hsa-miR-181b-5p, hsa-miR-1252-3p, hsa-miR-181c-5p, hsa-miR-143-3p, hsa-miR-124-3p, hsa-miR-548ar-3p, hsa-miR-223-3p, hsa-miR-30d-5p, hsa-miR-483-3p, hsa-miR-203a-3p, hsa-miR-1228-3p, hsa-miR-200b-3p, hsa-miR-130a-3p, hsa-miR-3646, hsa-miR-6740-5p,
hsa-miR-30a-5p, hsa-miR-146b-5p, hsa-miR-4760-3p, hsa-miR-4424, hsa-miR-543, hsa-let-7f-5p, hsa-miR-548a-3p, hsa-miR-149-5p, hsa-miR-125a-3p, hsa-miR-615-3p, hsa-miR-633, hsa-miR-125a-5p, hsa-miR-329-3p, hsa-let-7a-5p, hsa-miR-140-5p, hsa-miR-30b-5p, hsa-miR-769-5p, hsa-miR-142-3p, hsa-miR-107, hsa-miR-194-5p, hsa-miR-23a-3p, hsa-miR-136-5p, hsa-miR-4495

microRNA set: response to glucocorticoid (GO:0051384)
